Dyskeratosis Congenita
Homo sapiens, Enrichr library GeDiPNet 2023

Set type: genes associated with a disease
Resource: http://gedipnet.bicnirrh.res.in/

Genes (20):
ACD CTC1 DKC1 GAR1 INPP4A NAF1 NHP2 NOP10 NPM1 PARN RBM8A RMND5B RTEL1 RTEL1-TNFRSF6B STN1 TERC TERT TINF2 USB1 WRAP53
